# Leukemia_Gutierrez05_19genes

Organism: Homo sapiens
Source: GeneSigDB
Tissue: Leukemia
Study organism: Human
Platform: affy_U133A
Source paper: PMID 15674361, SuppTable21

Supplementary Table 2. Genes differentially expressed in a comparison of APL and AML with inv(16) subgroups.* *All genes had a WRS P < 0.01 and were also selected in SAM analysis.
&Gene Bank or RefSeq

Genes (19):
- ABR (ABR activator of RhoGEF and GTPase)
- CD164 (CD164 molecule)
- CD83 (CD83 molecule)
- CHST12 (carbohydrate sulfotransferase 12)
- CLIP2 (CAP-Gly domain containing linker protein 2)
- CLIP3 (CAP-Gly domain containing linker protein 3)
- DHRS3 (dehydrogenase/reductase 3)
- GNAI1 (G protein subunit alpha i1)
- KLF2 (KLF transcription factor 2)
- MN1 (MN1 proto-oncogene, transcriptional regulator)
- MYH11 (myosin heavy chain 11)
- PROM1 (prominin 1)
- RBPMS (RNA binding protein, mRNA processing factor)
- RUNX3 (RUNX family transcription factor 3)
- SGK1 (serum/glucocorticoid regulated kinase 1)
- SLC2A14 (solute carrier family 2 member 14)
- SPRY1 (sprouty RTK signaling antagonist 1)
- ST18 (ST18 C2H2C-type zinc finger transcription factor)
- TPSAB1 (tryptase alpha/beta 1)
